Gene set: PMC6558497-CAM4-8-3072-s002.xlsx-Table S4-Table S4 Hub JUN Encompassing Genes JUN
Species: Homo sapiens
Database: Enrichr library Rummagene transcription factors
Study: PMC6558497
Set type: gene sets mined from supplementary tables of open-access papers
Resource: https://rummagene.com/

Genes (164):
SLC5A3, PLAAT3, ROMO1, SMCO4, DYNLL1, RMDN3, LY6E, SCP2, NOP10, UQCR10, BHLHE41, AMIGO2, NDUFB1, LAMTOR1, CALM1, NDUFAF3, INTS6, LSM6, PSMA7, MARCO, ADAM17, GLRX, LGALS3BP, PPIC, C1QA,
NDUFA3, TMSB4X, PPARG, ATP5PF, GLUL, SH3BGRL3, MCEMP1, SAMHD1, ERH, ARL6IP1, RGCC, OST4, SERPING1, PCOLCE2, RAC1, GPX4, ALOX5, SERF2, ALDH2, B3GNT5, GLIPR2, ANXA1, ATP6V1F, VIM, TIMP2,
DNAJB1, C1QC, PHLDA3, NDUFB7, GRINA, SERTAD1, SMIM30, DNAJB4, CD74, PLA2G15, NCEH1, ABL2, UQCR11, FOS, LPL, S100A6, BRD2, COX17, UBB, FCGRT, MS4A7, TMSB10, EML4, STOM, CXCL16,
C1QB, LYPLA1, ADAMTSL4, FABP4, FTL, NEDD8, LGALS3, BBLN, RND3, VSIG4, CTSZ, COMT, DDIT3, FABP5P3, ACP5, INHBA, CYB5A, NUCB1, HEXA, APOC1, UBL5, LMNA, RPS27L, TMEM50A, EGR1,
CD68, GNAS, VAMP8, S100A13, COPS9, ATP5MK, NDUFS5, GAA, FABP5, KLF4, KLF6, UQCRQ, ELOB, ARHGAP18, OASL, S100A11, HDDC2, HNMT, ACOT7, ABCG1, GCHFR, GPX1, CD81, PPP1R10, CD59,
GRN, CD52, GNG5B, APLP2, PEBP1, CORO1C, QSOX1, TFRC, TRMT112, PNPLA6, NDUFB2, NDUFA1, LRP1, CITED2, SERPINH1, TMBIM6, MRC1, LAMP1, SAP18, CSTB, ATP5IF1, ATP6V0E1, SVIL, DYNLRB1, NAMPT,
OPN3, GNG5, CCDC88A, MYL6, S100A10, RTN4, HSPH1, DAB2, ARL2, ATP6AP1, RHOB, TYROBP, POLR2L, ACTN1
